# optic fiber layer of SC

Organism: Mus musculus
Source: Enrichr library Allen Brain Atlas
Set type: genes expressed above or below the brain average in a brain structure
Resource: http://www.brain-map.org/

Up-regulated or higher (301):
Sephs1, Pgpep1l, Wwtr1, Atp7b, OR1S1, Vezf1, Fam72a, Dpy19l2, Cplx3, Pkhd1l1, Tmbim4, Aldob, Dclre1c, Smarca4, Ccin, Gys2, Cdh5, Rpl27, Ly75, Ripor3, Amhr2, Pigl, Prps1l1, Hlf, C17ORF53,
Pde3a, Clec4g, Zfp467, Hspb3, Krt36, Cxxc4, Cyp7a1, Tnfrsf14, Slc6a13, ZNF726, Klf2, Cd209b, Tmem132c, Casp8, Trpv2, Or10p1, Prkag3, Ctnnb1, Rptn, Sgcg, Pfkfb1, Tiprl, Prg2, Pawr, Lims1,
Commd2, Chrna3, Phldb2, Dydc1, Rnf152, Fsip2, Rorb, Scn9a, Pigc, Krtap15-1, C1ORF198, Cacna2d4, Ehf, ZNF780B, ZNF616, Acer3, Prex2, Slc14a2, Or52h1, ZNF558, Map2k2, Lypd6, Pdilt, Slc6a12, Zfp64,
Sox14, Actbl2, Arrdc5, Pcdh18, Ciita, Mybl1, Sema4c, Dio1, Rnf144a, Or52d1, Pla2g1b, Npc1l1, Lpxn, Pyroxd2, Qrich2, Neurl2, Thbd, Adcy8, Gna13, Il17d, Prss45, Il2ra, Cidea, Pygl, Lef1,
Wasf3, Kat2b, Tigd2, Chrna9, Rfx4, Slc5a12, Tceal7, Cecr2, Pms1, Or4q3, Nfkb2, Alx4, Ly86, Bnc2, Nek8, Minpp1, P2rx2, C2ORF61, Hnrnph3, Chmp6, Adgrf4, Sec61b, Egflam, Otub2, Slc6a20b,
Marchf4, CYP2C9, Rnase13, Wdr73, Otop2, Ephb3, Tmtc4, Slc5a8, C11ORF88, Cavin1, OR8H1, Slc27a3, Gc, Mrc1, Gml, Shbg, Slc25a29, Fcgrt, Dnajc5g, Mynn, Ugt3a1, Gjb6, Or4n5, Rnf111, OR3A3,
Fbxl7, Or6a2, Lims2, Tpd52l1, Gli3, Zfpm2, Or51e1, Adam28, Mei4, Gucy2f, Ifna4, Il36a, Serpina11, Dsg4, Msr1, Ttc36, Igsf6, OR1L6, Ube2e1, Gpr55, TRIM6-TRIM34, Fam151b, Itga8, Cop1, Spopl,
Myl9, Oplah, Gabrr2, Pkhd1, Tbc1d25, Tktl2, VN1R4, Smc4, Ptpmt1, Calcrl, Igsf3, Gabrr1, Cd3g, R3hdml, Lyz1, Arhgap29, Gpr33, Or1j1, Btn2a2, CXORF66, Kcnd3, Adh4, Patl2, Sp1, Mesp1,
Otx2, Igfals, Or6s1, Iqcf5, Samd11, Mzt1, Ramp1, C19ORF18, Rfx6, Rtkn2, Ankk1, Srd5a1, Alas2, Nkg7, Mst1r, SLCO1B3, Serpina7, Tfap2e, Tex11, C2cd4c, Tlcd2, Klrg2, Or9a2, Plekhn1, Cxcl2,
Npnt, Yes1, Morn2, Slc2a2, Stag2, ZNF778, Cdh19, KIAA0040, Mab21l1, Or6n1, Fgfr3, Gfer, Lamc2, Ubl4b, Lrrk1, Ptchd3, Gtf3a, S100a6, Ankrd44, Adap2, Polq, Fam162b, Gdf15, Xpnpep2, Ogg1,
ZNF205, Spag5, Plac8l1, Ephx3, Angpt4, Tbc1d21, Pdia2, Nr1h3, ZNF566, Or13j1, Tgm5, Fcer2a, Fam180a, Axin2, OR11A1, Ovch2, Chrnb3, S100a8, Edn1, Hfm1, Pi15, Elmod2, Or51i2, Atp13a5, SLFN12L,
Ccdc89, Or1b1, Ms4a3, Ccl25, LOC102723903, Crybb3, Cdhr1, Stx3, Hdac10, Neurog2, Aloxe3, Fat4, Cyth4, Kif6, Prss27, Pigv, Elp4, Ubqln2, Tut4, Btla, Abcc4, Or2b11, Col1a1, Gdpd4, Myocd,
Or11h6

Down-regulated or lower (300):
UGT1A3, Pex5, Gmfb, Srbd1, Ilkap, Ddah2, Rnf115, Zmat5, Foxb1, Nucb2, Syt4, Mlc1, Lman2l, Kdg4, Arl4a, Dhx30, Anln, Bag2, Coq8b, Yap1, Rin2, Txndc5, Dlk1, Dlx1, Ctnnbip1,
Apom, Zdhhc20, Xrcc6, Ttc12, Zfp654, Trmt6, Adcy5, Mrps18b, Get1, Mapkap1, Arf3, Chchd6, Atp11b, Adrm1, Arhgdia, Col4a2, Trappc5, Larp1, Nol11, Setd5, C5ORF30, Snrpd2, Pfdn2, Rps12, Polr2b,
Als2, Fgd2, Pip5k1b, Ftsj3, Dbnl, Lig1, Osgin1, Riox2, Ercc4, C19ORF47, Mpnd, Cpsf3, Snrnp27, Rcsd1, Eif4a3, Haus8, Arhgdig, Rala, Rabl2, Mrps12, Krtcap2, Abhd3, Slc5a3, Fam162a, Arhgap36,
Rab3b, Uckl1, Dhrs7, Ncstn, Hes3, Marco, Slc26a8, Osbpl6, Cisd2, Thop1, Tesc, Vps37c, Mep1a, Ears2, Zfand5, Mypn, Aimp2, Manbal, Dnajb4, Tmed4, Prmt3, Tmlhe, Gng11, Ipo13, Cd8b1,
Negr1, Hinfp, Txn1, Nudt21, Ube2v1, Trmt5, Stxbp2, Adi1, Crim1, Kifc1, Ccdc137, Carm1, Pnpo, Rps13, Rfk, Cntn1, Cnot1, Appbp2, Rexo2, Uso1, Thoc3, Gnaz, Olfml2b, Tbrg4, Impa2,
Mrps28, Sh3bp5l, Adm, Wnt4, Ptgr2, Eif2b4, Kcnv2, Kti12, Fis1, Smg5, Enox2, Lmo7, Tmeff1, Dhrs11, P4ha2, Mettl6, Kctd9, Hdac6, Tppp3, Tcta, Bfar, Tmem184b, Hsd17b13, Cela1, Trappc2l,
Gtf3c5, Rpn1, Ryr1, Bbs7, Abcd4, Proz, Bcl2l2, C6ORF203, Eno4, Gls, Tfpt, Poc5, Nol3, Hsd3b7, Vat1, Ift52, Vps72, Chchd5, Kras, Suv39h2, Cd99l2, Rpl18a, Slc35b2, Mrpl12, Plbd1,
Rnps1, C17ORF70, Zfp42, Foxi1, Ascc2, Rps19, Acads, Oma1, Abhd2, Mrps23, Ndufb8, Tex261, Glo1, Slc16a4, Tbck, Mcrs1, Hax1, Lcp1, Retreg1, Hlcs, Terf1, Tbxas1, Fhad1, Myo5b, Jkamp,
Pttg1ip, Mrps2, L2hgdh, Gtf2h2, Stc1, Slc33a1, Pcdh17, Vps54, Zdhhc5, Lmbrd1, Rad54l, Ensa, Odf2l, Rmnd1, Lrrn2, Dscam, Mical2, Akap8, Nab1, C14ORF37, Bid, Cdca7, Ikzf3, Ikbkb, Eps15l1,
Cdc34, Comt, Dhcr7, Nol12, Fdps, F2, C3ORF38, Eif2s1, Gpr85, Scnn1g, Slc45a3, Cfap68, Lcmt1, Nsun5, Nfkbie, Mapre1, Cyp51, Prelid3b, Fkbp3, Gtf3c2, Pdgfa, Spryd4, Aff3, Crtc2, Galnt11,
Nvl, Ube2a, NAT6, Heatr1, Bbox1, Nsmce1, Agfg2, Paics, Kmt5c, Rnf167, Polr3c, Dnaja4, C15ORF57, Cotl1, Prkci, Cltb, Rps6kl1, Pak3, Usp48, Mrpl20, Hook3, Csrnp2, Ankmy2, Klhl15, Gpr137,
Tpp1, Thra, N4bp2l1, Bub1, Lgals8, Clptm1l, Slc41a3, Sfrp2, Tfcp2, Egr4, Bahcc1, Zfp410, Stn1, Capza1, Crh, Pcmtd1, Naa16, Rars2, Comtd1, Mrpl32, Edf1, B3gnt8, Bhlha15, Tmem9b, Usp16
